# mitochondrial ADP transmembrane transport (GO:0140021)

Organism: Mus musculus
Source: miEAA, GO Annotations indirect mature

microRNAs (2):
- mmu-miR-3095-3p
- mmu-let-7b-5p
